Organism: Homo sapiens
Source: Harmonizome dataset COMPARTMENTS Text-mining Protein Localization Evidence Scores
Set type: cellular component
Association: protein-cellular component associations from automated text-mining of biomedical literature
Measurement: association by text-mining

Genes (114):
- IKBKB (inhibitor of nuclear factor kappa B kinase subunit beta)
- IKBKG (inhibitor of nuclear factor kappa B kinase regulatory subunit gamma)
- NFKBIA (NFKB inhibitor alpha)
- NFKBIB (NFKB inhibitor beta)
- TRAF6 (TNF receptor associated factor 6)
- BCL10 (BCL10 immune signaling adaptor)
- TNF (tumor necrosis factor)
- MALT1 (MALT1 paracaspase)
- RELA (RELA proto-oncogene, NF-kB subunit)
- CHUK (component of inhibitor of nuclear factor kappa B kinase complex)
- NFKBIE (NFKB inhibitor epsilon)
- REL (REL proto-oncogene, NF-kB subunit)
- RIPK1 (receptor interacting serine/threonine kinase 1)
- UBE2N (ubiquitin conjugating enzyme E2 N)
- TBK1 (TANK binding kinase 1)
- RELB (RELB proto-oncogene, NF-kB subunit)
- TNFRSF1A (TNF receptor superfamily member 1A)
- TRAF5 (TNF receptor associated factor 5)
- IL1B (interleukin 1 beta)
- MAP3K7 (mitogen-activated protein kinase kinase kinase 7)
- CDC37 (cell division cycle 37, HSP90 cochaperone)
- RNF31 (ring finger protein 31)
- TANK (TRAF family member associated NFKB activator)
- IKBKE (inhibitor of nuclear factor kappa B kinase subunit epsilon)
- TRAF2 (TNF receptor associated factor 2)
- IRF3 (interferon regulatory factor 3)
- TNIP1 (TNFAIP3 interacting protein 1)
- TNFAIP3 (TNF alpha induced protein 3)
- MAP3K8 (mitogen-activated protein kinase kinase kinase 8)
- PEDS1 (plasmanylethanolamine desaturase 1)
- HSP90AA1 (heat shock protein 90 alpha family class A member 1)
- LTBR (lymphotoxin beta receptor)
- MAP3K3 (mitogen-activated protein kinase kinase kinase 3)
- MAP3K1 (mitogen-activated protein kinase kinase kinase 1)
- SIVA1 (SIVA1 apoptosis inducing factor)
- MAP4K1 (mitogen-activated protein kinase kinase kinase kinase 1)
- RBCK1 (RANBP2-type and C3HC4-type zinc finger containing 1)
- CARD11 (caspase recruitment domain family member 11)
- ERC1 (ELKS/RAB6-interacting/CAST family member 1)
- EDARADD (EDAR associated via death domain)
- IRAK4 (interleukin 1 receptor associated kinase 4)
- ELP1 (elongator acetyltransferase complex subunit 1)
- RIPK2 (receptor interacting serine/threonine kinase 2)
- SHARPIN (SHANK associated RH domain interactor)
- PPP4R1 (protein phosphatase 4 regulatory subunit 1)
- PEDS1-UBE2V1 (PEDS1-UBE2V1 readthrough)
- TRADD (TNFRSF1A associated via death domain)
- BIRC2 (baculoviral IAP repeat containing 2)
- MYD88 (MYD88 innate immune signal transduction adaptor)
- TRAPPC9 (trafficking protein particle complex subunit 9)
- JUN (Jun proto-oncogene, AP-1 transcription factor subunit)
- TAB2 (TGF-beta activated kinase 1 (MAP3K7) binding protein 2)
- XIAP (X-linked inhibitor of apoptosis)
- TRAF1 (TNF receptor associated factor 1)
- TRAF3 (TNF receptor associated factor 3)
- UBE2D3 (ubiquitin conjugating enzyme E2 D3)
- CUEDC2 (CUE domain containing 2)
- AKT1 (AKT serine/threonine kinase 1)
- RRAS (RAS related)
- RIGI (RNA sensor RIG-I)
- CARD14 (caspase recruitment domain family member 14)
- MAP3K11 (mitogen-activated protein kinase kinase kinase 11)
- CASP8 (caspase 8)
- NLRP4 (NLR family pyrin domain containing 4)
- IRAK1 (interleukin 1 receptor associated kinase 1)
- TRPC4AP (transient receptor potential cation channel subfamily C member 4 associated protein)
- CD40 (CD40 molecule)
- BCL2L1 (BCL2 like 1)
- ZBTB17 (zinc finger and BTB domain containing 17)
- BATF (basic leucine zipper ATF-like transcription factor)
- ZNF10 (zinc finger protein 10)
- CYLD (CYLD lysine 63 deubiquitinase)
- PRKN (parkin RBR E3 ubiquitin protein ligase)
- MINDY3 (MINDY lysine 48 deubiquitinase 3)
- TRIO (trio Rho guanine nucleotide exchange factor)
- PPM1B (protein phosphatase, Mg2+/Mn2+ dependent 1B)
- UBD (ubiquitin like modifier D)
- TRAF3IP2 (TRAF3 interacting protein 2)
- MIB2 (MIB E3 ubiquitin protein ligase 2)
- IRF7 (interferon regulatory factor 7)
- NLRC5 (NLR family CARD domain containing 5)
- PTGS2 (prostaglandin-endoperoxide synthase 2)
- HOMER3 (homer scaffold protein 3)
- BIRC3 (baculoviral IAP repeat containing 3)
- TAX1BP1 (Tax1 binding protein 1)
- OPTN (optineurin)
- TLR4 (toll like receptor 4)
- PTEN (phosphatase and tensin homolog)
- CCND1 (cyclin D1)
- MAP3K13 (mitogen-activated protein kinase kinase kinase 13)
- TNIK (TRAF2 and NCK interacting kinase)
- ICAM1 (intercellular adhesion molecule 1)
- IRAK2 (interleukin 1 receptor associated kinase 2)
- ATG10 (autophagy related 10)
- ISG15 (ISG15 ubiquitin like modifier)
- CARD17P (caspase recruitment domain family member 17, pseudogene)
- FAF1 (Fas associated factor 1)
- RPS6KA1 (ribosomal protein S6 kinase A1)
- TRAF4 (TNF receptor associated factor 4)
- NOD1 (nucleotide binding oligomerization domain containing 1)
- MAP4K4 (mitogen-activated protein kinase kinase kinase kinase 4)
- MMP9 (matrix metallopeptidase 9)
- MAP4K2 (mitogen-activated protein kinase kinase kinase kinase 2)
- SUMO3 (small ubiquitin like modifier 3)
- ATM (ATM serine/threonine kinase)
- MAVS (mitochondrial antiviral signaling protein)
- GBP1 (guanylate binding protein 1)
- SUMO2 (small ubiquitin like modifier 2)
- NCOA3 (nuclear receptor coactivator 3)
- RGS16 (regulator of G protein signaling 16)
- PRKD1 (protein kinase D1)
- CARD9 (caspase recruitment domain family member 9)
- TNFSF10 (TNF superfamily member 10)
- ZHX2 (zinc fingers and homeoboxes 2)

Set: ikappab kinase complex
A trimeric protein complex that phosphorylates inhibitory-kappaB (I-kappaB) proteins. The complex is composed of two kinase subunits (alpha and beta) and a regulatory gamma subunit (also called NEMO). In a resting state, NF-kappaB dimers are bound to inhibitory IKB proteins, sequestering NF-kappaB in the cytoplasm. Phosphorylation of I-kappaB targets I-kappaB for ubiquitination and proteasomal degradation, thus releasing the NF-kappaB dimers, which can translocate to the nucleus to bind DNA and regulate transcription. (Gene Ontology, GO_0008385)
